GO term: iron ion import across plasma membrane
Species: Canis lupus familiaris
Database: Gene Ontology annotations
Description: The directed movement of iron ions from outside of a cell, across the plasma membrane and into the cytosol.
Identifier: GO:0098711
Synonyms: iron ion import into cell
Parent terms: is a iron import into cell; is a iron ion transmembrane transport; is a inorganic cation import across plasma membrane
Aspect: biological process
Evidence codes: IEA electronic annotation

Genes annotated directly (1):
- SLC39A8 (solute carrier family 39 member 8): involved in, IEA
